# abnormal anterior cerebral artery morphology

Organism: Mus musculus
Source: Mouse Genome Informatics, Mammalian Phenotype annotations of single-gene genotypes

any structural anomaly of a pair of arteries on the brain that supply oxygen to most medial portions of frontal lobes and superior medial parietal lobes; the anterior cerebral arteries arise from the internal carotid artery and are part of the Circle of Willis

Genes whose perturbation gives this phenotype (1):
- Morc2a (microrchidia 2A): Morc2a<em1(IMPC)Wtsi>/Morc2a<em1(IMPC)Wtsi>

Further genes annotated to more specific terms (3):
- Gas2l2 (growth arrest-specific 2 like 2)
- B9d2 (B9 protein domain 2)
- Adamts3 (ADAM metallopeptidase with thrombospondin type 1 motif 3)

Identifier: MP:0013822
Synonyms: abnormal cerebral anterior artery morphology
Parent terms: is a abnormal cerebral artery morphology
Child terms with annotated genes: absent segment of anterior cerebral artery (4)
